ribosomal small subunit export from nucleus
Bos taurus, Gene Ontology annotations

The directed movement of a ribosomal small subunit from the nucleus into the cytoplasm.

Identifier: GO:0000056
Synonyms: ribosomal small subunit export from cell nucleus; ribosomal small subunit export out of nucleus; ribosomal small subunit transport from nucleus to cytoplasm; ribosomal small subunit-nucleus export
Parent terms: is a ribosomal subunit export from nucleus
Aspect: biological process
Evidence codes: IBA biological aspect of ancestor; IEA electronic annotation

Genes annotated directly (3):
- NUP88 (nucleoporin 88): involved in, IEA
- RPS15 (ribosomal protein S15): involved in, IEA
- XPO1 (exportin 1): involved in, IBA; IEA

Genes annotated directly: involved in, IBA (7):
- G5E619
- E1BCL3
- LOC132346044 (GTP-binding nuclear protein Ran-like)
- LTV1 (LTV1 ribosome biogenesis factor)
- RAN (RAN, member RAS oncogene family)
- NPM1 (nucleophosmin 1)
- BUD23 (BUD23 rRNA methyltransferase and ribosome maturation factor)
